microRNA set: phospholipase C activity (GO:0004629)
Species: Mus musculus
Database: miEAA, GO Annotations indirect mature

microRNAs (3):
mmu-miR-124-3p, mmu-miR-1264-3p, mmu-miR-466l-3p
